Organism: Homo sapiens
Source: TFLink, small- and large-scale evidence (part 2 of 2)

Targets, continued:
NANOS1, NANP, NANS, NARS2, NAT10, NAXD, NAXE, NBEAL2, NBL1, NBPF3, NBR1, NCAPD2, NCAPG, NCAPG2, NCBP2, NCBP2AS2, NCBP3, NCKAP5L, NCOA3, NCOA5, NCOA6, NCOA7, NCOR2, NCSTN, NDC80,
NDOR1, NDST2, NDST4, NDUFA10, NDUFA2, NDUFA7, NDUFA9, NDUFAF1, NDUFAF2, NDUFAF4, NDUFAF5, NDUFAF6, NDUFB1, NDUFB5, NDUFB6, NDUFB9, NDUFC2-KCTD14, NDUFS1, NDUFS5, NDUFS6, NDUFS7, NDUFS8, NDUFV3, NECAP2, NEK11,
NEK4, NEK8, NELFCD, NENF, NET1, NEURL4, NF1, NF2, NFE2L1, NFKBIA, NFKBIB, NFKBID, NFRKB, NFS1, NFX1, NFYC, NGDN, NGFR, NGRN, NHERF1, NHLRC3, NID2, NIFK, NINJ1, NINL,
NIPA2, NIPBL, NIT1, NKAP, NKRF, NKTR, NLE1, NLGN1, NLGN2, NLN, NME3, NMNAT1, NMRK1, NMT1, NNT, NOA1, NOAZFP, NOC3L, NOC4L, NOCT, NOL10, NOL11, NOL6, NOL7, NOL9,
NOLC1, NOM1, NOP14, NOP16, NOP53, NOP58, NOPCHAP1, NOSIP, NOTCH1, NOXO1, NPAT, NPIPB2, NPPC, NPRL3, NPTX2, NPTXR, NPW, NR1H2, NR2F1, NR4A2, NR4A3, NRARP, NRBF2, NRDC, NRDE2,
NRG2, NRIP1, NSD2, NSL1, NSMCE1, NSMF, NSUN2, NSUN3, NSUN6, NT5C3A, NT5DC2, NT5DC3, NT5M, NTAQ1, NTPCR, NUCB2, NUDCD1, NUDCD2, NUDT1, NUDT12, NUDT15, NUDT19, NUDT4, NUDT4B, NUDT5,
NUDT9, NUFIP1, NUFIP2, NUP107, NUP133, NUP153, NUP155, NUP205, NUP210, NUP214, NUP43, NUP50, NUP62, NUP85, NUP88, NUP98, NUSAP1, NUTM1, NVL, NXT1, OAT, OAZ1, OAZ2, ODAD4, ODR4,
OGA, OGFRL1, OGG1, OGT, OIP5, OLA1, ONECUT2, OPA1, ORC1, ORC3, ORC5, ORC6, ORMDL1, ORMDL2, ORMDL3, OSBPL11, OSBPL8, OSCP1, OSER1, OSGEP, OSR2, OSTF1, OTUD7B, OTULINL, OXCT1,
OXLD1, P3H1, P3H3, P4HB, PA2G4, PAAF1, PABPC4, PABPN1, PACSIN2, PAF1, PAFAH1B2, PAFAH2, PAG1, PAGR1, PAIP2B, PAK1IP1, PAK4, PALD1, PALS1, PAN2, PANK3, PANX1, PAPOLG, PAPSS2, PAQR4,
PARD6A, PARP1, PARP2, PARPBP, PARS2, PAX3, PAXIP1, PBRM1, PBX3, PCBP1, PCBP2, PCGF6, PCID2, PCK2, PCLAF, PCM1, PCMTD1, PCNT, PCSK5, PDAP1, PDCD10, PDCD11, PDCD2L, PDCD4, PDCD6,
PDCD7, PDE11A, PDE12, PDE7A, PDE7B, PDF, PDIA4, PDIA5, PDLIM7, PDSS1, PDSS2, PDXP, PDZRN3, PEDS1, PEDS1-UBE2V1, PEG10, PELI1, PELP1, PEMT, PEPD, PER1, PEX1, PEX11A, PEX11B, PEX3,
PEX39, PEX6, PEX7, PFDN1, PFDN2, PFKFB3, PFN4, PGAM2, PGAM5, PGAP2, PGBD1, PGBD4, PGGT1B, PGP, PHAF1, PHB2, PHC3, PHF12, PHF21A, PHF21B, PHF3, PHF5A, PHF7, PHGDH, PHIP,
PHKG2, PHOSPHO2, PHPT1, PHTF1, PI4K2A, PI4KB, PIBF1, PIDD1, PIEZO1, PIF1, PIGF, PIGG, PIGH, PIGK, PIGL, PIGN, PIGT, PIGY, PIH1D1, PIK3C2A, PIK3CB, PIKFYVE, PIM1, PIM2, PIM3,
PIMREG, PIN4, PINK1, PINLYP, PINX1, PIP4K2A, PIP4K2C, PIP4P1, PITHD1, PITRM1, PJVK, PKIB, PKMYT1, PKN2, PKP4, PLAA, PLAG1, PLCB4, PLCXD2, PLD3, PLD6, PLEKHA3, PLEKHA8, PLEKHG2, PLEKHG4B,
PLEKHH1, PLEKHH2, PLEKHH3, PLEKHM3, PLK2, PLK3, PLK4, PLK5, PLS1, PLS3, PLSCR1, PLXDC1, PLXNB2, PM20D2, PMAIP1, PMF1, PMM1, PMS2, PNISR, PNKD, PNMA1, PNO1, PNPLA7, PNPLA8, PNRC1,
PNRC2, POC1A, POC5, POFUT1, POFUT2, POGK, POGLUT1, POGZ, POLA2, POLD3, POLDIP2, POLDIP3, POLE, POLG, POLG2, POLH, POLK, POLN, POLR1A, POLR1E, POLR2A, POLR2B, POLR2D, POLR2E, POLR2G,
POLR2I, POLR2K, POLR2L, POLR3D, POLR3E, POLR3GL, POLR3K, POMP, POMT2, POP1, POP5, POP7, POU2F1, POU3F2, POU3F3, POU4F1, PPAT, PPCDC, PPEF1, PPFIA1, PPIA, PPID, PPIF, PPIG, PPIH,
PPIL1, PPIL2, PPIL3, PPIL4, PPIP5K2, PPM1B, PPM1D, PPM1G, PPM1L, PPOX, PPP1CC, PPP1R13B, PPP1R14C, PPP1R15A, PPP1R15B, PPP1R16B, PPP1R2, PPP1R35, PPP1R3E, PPP1R3F, PPP1R8, PPP1R9B, PPP2CA, PPP2R1A, PPP2R5A,
PPP2R5D, PPP2R5E, PPP3CB, PPP4C, PPP4R3A, PPP5C, PPP6R1, PPP6R3, PPRC1, PPWD1, PQBP1, PRADC1, PRAF2, PRDM10, PRDX2, PRDX3, PRDX5, PRELID1, PRELID2, PRIM1, PRIMPOL, PRKACB, PRKCA, PRKCB, PRKDC,
PRKN, PRMT5, PRMT6, PRMT7, PRMT9, PROSER1, PROSER2, PROSER3, PRP4K, PRPF19, PRPF3, PRPF38A, PRPF38B, PRPF39, PRPF40A, PRPF40B, PRPF6, PRR11, PRR12, PRR13, PRR14L, PRRC2C, PRRG2, PRRT2, PRUNE1,
PSAT1, PSD4, PSEN1, PSENEN, PSIP1, PSKH1, PSMA1, PSMA2, PSMA3, PSMA4, PSMA5, PSMB1, PSMB4, PSMB6, PSMB7, PSMC1, PSMC3IP, PSMC4, PSMC5, PSMC6, PSMD12, PSMD3, PSMD7, PSMD9, PSME3,
PSMG1, PSPC1, PSPH, PSRC1, PSTK, PTAR1, PTCD1, PTCD2, PTCD3, PTDSS1, PTGES3, PTGR3, PTPA, PTPN12, PTPN13, PTPN23, PTPN6, PTPN9, PTPRG, PTRH2, PTRHD1, PTS, PTTG1, PUM3, PURB,
PURG, PUS1, PUS7L, PWP1, PWWP2A, PXMP2, PYCR2, PYGB, PYROXD1, PYURF, QPCTL, R3HDM2, RAB10, RAB11FIP1, RAB11FIP2, RAB12, RAB21, RAB22A, RAB24, RAB2A, RAB2B, RAB30, RAB34, RAB3GAP2, RAB40C,
RAB4B, RAB5A, RAB5IF, RAB8A, RAB9A, RABEP1, RABGAP1, RABGAP1L, RABGEF1, RABGGTB, RABIF, RAD23A, RAD23B, RAD51C, RAD52, RAET1G, RAF1, RAI14, RALA, RALGAPB, RALGDS, RALY, RAN, RANBP2, RANBP3,
RANBP6, RANGAP1, RAP1B, RAP1GDS1, RAP2B, RAPGEF5, RAPGEF6, RARS1, RARS2, RASA1, RASA2, RASAL2, RB1, RBBP5, RBFOX2, RBIS, RBL1, RBM10, RBM12, RBM12B, RBM14, RBM15B, RBM22, RBM23, RBM25,
RBM27, RBM28, RBM38, RBM39, RBM4, RBM42, RBM48, RBM4B, RBM8A, RBMX, RBSN, RC3H1, RC3H2, RCC1, RCC2, RCL1, RCN2, RCOR1, RDH10, RDH14, RECQL5, REEP4, RELCH, RELL1, REPIN1,
REPS1, RERE, REXO4, REXO5, RFC1, RFC3, RFT1, RFWD3, RFX3, RFXAP, RGL1, RGS10, RGS16, RGS2, RGS5, RGS9BP, RHBDD3, RHBDF1, RHCE, RHOB, RHPN1, RHPN2, RIBC1, RIC8A, RIC8B,
RICTOR, RIMOC1, RIOK2, RIPK4, RIT1, RITA1, RLF, RMDN1, RMI1, RMND1, RMND5B, RNASE11, RNASE4, RND1, RND2, RNF11, RNF122, RNF126, RNF13, RNF139, RNF149, RNF151, RNF167, RNF181, RNF185,
RNF187, RNF19B, RNF212B, RNF213, RNF225, RNF26, RNF34, RNF38, RNF41, RNF43, RNF8, RNFT1, RNFT2, RNGTT, RO60, ROMO1, RPAIN, RPAP1, RPAP2, RPAP3, RPF1, RPF2, RPL10A, RPL11, RPL12,
RPL13, RPL14, RPL15, RPL17, RPL17-C18orf32, RPL18A, RPL19, RPL21, RPL23, RPL23A, RPL24, RPL29, RPL32, RPL34, RPL35, RPL36A-HNRNPH2, RPL36AL, RPL37, RPL38, RPL39, RPL3L, RPL41, RPL5, RPL6, RPL7A,
RPL7L1, RPL8, RPL9, RPLP0, RPLP1, RPP25L, RPRD1A, RPRD1B, RPRM, RPS10-NUDT3, RPS12, RPS15, RPS16, RPS19, RPS2, RPS21, RPS23, RPS27, RPS3, RPS3A, RPS4X, RPS6, RPS6KA5, RPS6KB1, RPS6KC1,
RPSA, RPTOR, RPUSD2, RPUSD4, RRAGA, RRAS, RRM2, RRP15, RRP1B, RRP36, RSBN1, RSBN1L, RSF1, RSL1D1, RSL24D1, RSPH4A, RSRC2, RTCA, RTCB, RTKN, RTL10, RTL6, RTL8A, RTL8C, RTN2,
RTRAF, RUFY2, RUNX1T1, RUNX2, RUVBL2, RWDD1, RWDD2A, RWDD2B, RWDD3, S100A1, S1PR1, S1PR2, SACM1L, SAE1, SAFB, SAMD10, SAMD4A, SAMD4B, SAMD5, SAMM50, SAMTOR, SAP18, SAP30BP, SAP30L, SAR1A,
SARNP, SARS2, SART1, SART3, SASS6, SAT1, SATL1, SAXO1, SBNO2, SCAF1, SCAF4, SCAMP2, SCAMP5, SCGB2B2, SCLY, SCO2, SCRN3, SDAD1, SDC4, SDE2, SDF2, SDHA, SDHAF1, SDHAF4, SDHD,
SEC13, SEC22B, SEC23B, SEC23IP, SEC24C, SEC62, SEC63, SECISBP2, SEL1L, SELENBP1, SELENOF, SELENOS, SEM1, SEMA6A, SEMA7A, SEPHS1, SEPSECS, SEPTIN10, SERAC1, SERBP1, SERF2, SERINC1, SERINC3, SERINC4, SERINC5,
SERP1, SERPINI1, SERTAD1, SESN1, SESN2, SETBP1, SETD1B, SETD3, SETD5, SETD6, SETDB2, SETX, SF1, SF3A2, SF3B1, SF3B3, SF3B5, SFPQ, SFR1, SFSWAP, SFT2D1, SFT2D3, SGK3, SGO1, SGO2,
SGPP1, SGSM2, SGSM3, SH2D6, SHC1, SHF, SHISA2, SHLD1, SHMT1, SHOC2, SIKE1, SIL1, SIM1, SIM2, SIPA1L1, SIPA1L3, SIRT1, SIRT2, SIRT3, SIRT5, SIX5, SKA2, SKA3, SKI, SKIC3,
SKIC8, SKIL, SKP1, SLAIN1, SLAIN2, SLC10A3, SLC12A2, SLC12A6, SLC15A4, SLC16A10, SLC16A13, SLC18B1, SLC19A2, SLC1A4, SLC1A5, SLC22A15, SLC22A23, SLC22A4, SLC24A1, SLC25A10, SLC25A12, SLC25A14, SLC25A15, SLC25A16, SLC25A25,
SLC25A27, SLC25A28, SLC25A3, SLC25A33, SLC25A37, SLC25A4, SLC25A44, SLC25A5, SLC26A2, SLC27A4, SLC30A6, SLC30A7, SLC31A1, SLC33A1, SLC35A2, SLC35B3, SLC35D1, SLC35E1, SLC35E3, SLC35F5, SLC35F6, SLC35G2, SLC36A4, SLC38A6, SLC39A6,
SLC3A2, SLC44A3, SLC45A4, SLC4A7, SLC5A3, SLC66A1, SLC66A2, SLC71A1, SLC75A1, SLC7A11, SLC7A2, SLC7A5, SLC7A6OS, SLC7A7, SLC9A8, SLCO4A1, SLFN11, SLIRP, SLIT2, SLK, SLTM, SLU7, SLX4, SLX4IP, SLX9,
SMAD5, SMAD7, SMARCA4, SMARCA5, SMARCC1, SMARCC2, SMARCD2, SMC2, SMC5, SMCHD1, SMCR8, SMG5, SMG6, SMG7, SMG9, SMIM12, SMIM13, SMIM26, SMIM8, SMNDC1, SMO, SMTN, SMU1, SMURF2, SNAI1,
SNAP23, SNAPC3, SNAPC4, SNAPC5, SND1, SNRNP200, SNRNP40, SNRNP48, SNRNP70, SNRPA, SNRPB, SNRPC, SNRPD2, SNRPD3, SNRPF, SNRPG, SNW1, SNX10, SNX13, SNX19, SNX22, SNX29, SNX3, SNX30, SNX8,
SOBP, SOCS1, SOCS4, SON, SORBS1, SOS1, SOS2, SOX12, SOX13, SOX2, SOX7, SOX9, SP1, SP2, SP4, SPACA5, SPAG9, SPAST, SPATA17, SPATA4, SPATA6, SPC24, SPCS2, SPECC1, SPECC1L,
SPG11, SPG7, SPHK2, SPICE1, SPIRE1, SPIRE2, SPMAP2L, SPOPL, SPOUT1, SPPL2B, SPRING, SPRY1, SPRY2, SPRYD3, SPRYD4, SPSB1, SPTAN1, SQLE, SRCAP, SRD5A1, SREBF2, SREK1IP1, SRGAP3, SRM, SRP9,
SRPK1, SRPRA, SRRM5, SRRT, SRSF1, SRSF11, SRSF2, SRSF3, SRSF6, SSNA1, SSR2, SSU72, SSX2IP, ST13, ST20, ST6GALNAC2, ST8SIA4, STAM, STAP2, STARD3, STARD7, STAU1, STIL, STK11IP, STK16,
STK26, STK3, STK32C, STK38, STK40, STKLD1, STN1, STOML1, STOML2, STPG2, STRADA, STRAP, STRN, STRN3, STT3B, STUB1, STUM, STX10, STX12, STX16, STX16-NPEPL1, STX1A, STX5, STXBP3, STXBP4,
STXBP5, STYX, STYXL1, SUGT1, SULT6B1, SUMF1, SUPT20H, SUPT3H, SUPT5H, SUPV3L1, SURF2, SURF6, SUSD6, SUV39H2, SWT1, SYAP1, SYCE2, SYCE3, SYDE2, SYF2, SYN2, SYNGR4, SYNJ1, SYP, SYVN1,
TAB1, TACC3, TACO1, TADA1, TADA3, TAF11, TAF12, TAF13, TAF1A, TAF1D, TAF2, TAF3, TAF4, TAF5, TAF6L, TAF7, TAF9B, TANC1, TAOK1, TAOK3, TARBP1, TARS2, TAS1R1, TAS1R3, TASOR,
TATDN3, TBC1D10A, TBC1D16, TBC1D22A, TBC1D22B, TBC1D23, TBC1D24, TBC1D7, TBC1D8, TBC1D9, TBCC, TBCE, TBL1X, TBL2, TBL3, TBP, TBX18, TBX2, TBX3, TCAF1, TCEA1, TCERG1, TCF25, TCF3, TCP1,
TCTA, TDG, TDP1, TDP2, TDRD3, TECPR2, TEN1, TENT2, TENT5A, TERF1, TERF2IP, TET1, TEX10, TEX14, TEX22, TEX30, TFAP2C, TFB1M, TFCP2, TFCP2L1, TFDP1, TFIP11, TFRC, TGDS, TGFB2,
THADA, THAP11, THAP12, THAP3, THAP4, THAP5, THAP7, THAP8, THAP9, THBS3, THBS4, THNSL1, THOC1, THOC2, THOC6, THRAP3, THRB, THSD8, THUMPD2, THUMPD3, THYN1, TIA1, TIAL1, TICAM2, TICRR,
TIGD1, TIGD3, TIMELESS, TIMM10B, TIMM17A, TIMM21, TIMM44, TIMM9, TIMMDC1, TIMP2, TIMP3, TIPIN, TJAP1, TK1, TLCD1, TLCD4-RWDD3, TLE1, TLE3, TLE4, TLN1, TLN2, TLR5, TLX3, TM2D3, TM7SF2,
TMA16, TMED2, TMED4, TMED5, TMED7, TMED9, TMEM116, TMEM121, TMEM126A, TMEM126B, TMEM127, TMEM128, TMEM129, TMEM131, TMEM132B, TMEM134, TMEM138, TMEM141, TMEM147, TMEM14B, TMEM14C, TMEM165, TMEM177, TMEM178B, TMEM179B,
TMEM18, TMEM183A, TMEM184B, TMEM184C, TMEM186, TMEM203, TMEM214, TMEM218, TMEM223, TMEM232, TMEM234, TMEM238, TMEM242, TMEM243, TMEM245, TMEM248, TMEM250, TMEM256-PLSCR3, TMEM259, TMEM267, TMEM268, TMEM38A, TMEM39A, TMEM41A, TMEM42,
TMEM59, TMEM60, TMEM63A, TMEM68, TMEM69, TMEM79, TMEM87A, TMEM97, TMIE, TMPO, TMPPE, TMTC3, TMTC4, TMUB2, TMX2, TNFRSF10D, TNFRSF21, TNFSF9, TNKS, TNKS2, TNPO3, TNRC18, TNRC6B, TNRC6C, TOB2,
TOGARAM1, TOLLIP, TOMM20, TOMM34, TOMM40, TOMM40L, TOMM5, TOMM6, TOMM7, TOMM70, TOP1, TOPORS, TOR1A, TOR1AIP2, TOR1B, TP53, TP53BP2, TP53RK, TPCN2, TPD52L2, TPMT, TPP2, TPR, TPRA1, TPRN,
TPT1, TPX2, TRA2A, TRAF4, TRAF7, TRAP1, TRAPPC1, TRAPPC10, TRAPPC12, TRAPPC14, TRAPPC2, TRAPPC2B, TRAPPC3, TRAPPC4, TRAPPC6B, TRERF1, TRIAP1, TRIB1, TRIB2, TRIM11, TRIM25, TRIM28, TRIM33, TRIM38, TRIM4,
TRIM41, TRIM46, TRIM52, TRIM56, TRIM65, TRIM66, TRIM7, TRIO, TRIP6, TRIR, TRIT1, TRMO, TRMT10C, TRMT13, TRMT2A, TRMT61B, TRNP1, TRNT1, TRPC1, TRPT1, TRUB1, TSC22D1, TSC22D2, TSC22D4, TSEN15,
TSEN2, TSGA10, TSLIG1, TSLIG3B, TSN, TSNARE1, TSNAX, TSNAX-DISC1, TSNAXIP1, TSPAN4, TSPAN9, TSPYL1, TSPYL2, TSSC4, TSSK6, TTC1, TTC13, TTC17, TTC23, TTC3, TTC31, TTC32, TTC4, TTC6, TTC9C,
TTF1, TTF2, TTI1, TTI2, TTLL12, TTLL4, TTPAL, TTYH2, TUBA1B, TUBB2A, TUBB2B, TUBB4B, TUBD1, TUBGCP6, TUFT1, TULP3, TUSC2, TWF1, TWF2, TWIST1, TWIST2, TXLNA, TXN, TXN2, TXNDC11,
TXNDC16, TXNL4A, TYK2, TYSND1, TYW1B, TYW2, TYW3, UACA, UAP1, UBA1, UBA2, UBAC2, UBAP1, UBAP2, UBE2B, UBE2D1, UBE2D3, UBE2G1, UBE2H, UBE2J2, UBE2M, UBE2S, UBE2V2, UBE2W, UBE2Z,
UBE3A, UBE3B, UBFD1, UBIAD1, UBL7, UBQLN4, UBR2, UBR3, UBR4, UBR5, UBTD1, UBXN1, UBXN7, UCKL1, UFSP1, UGCG, UGGT1, UGGT2, UGP2, UHRF2, UIMC1, ULBP1, ULBP3, ULK4, UMPS,
UNC45A, UNC5B, UNK, UPF1, UPF2, UPF3A, UPF3B, UQCC1, UQCC6, UQCR10, UQCRH, UQCRQ, URB1, URGCP, URM1, UROD, UROS, USF1, USF2, USP1, USP10, USP15, USP16, USP24, USP25,
USP28, USP3, USP34, USP37, USP38, USP40, USP42, USP43, USP5, USP53, USP54, USP9X, USPL1, UST, UTP14A, UTP25, UTP6, VAC14, VAMP1, VAMP8, VANGL1, VAPA, VCPIP1, VEGFA, VEZF1,
VMA12, VMAC, VPS13B, VPS16, VPS25, VPS26B, VPS28, VPS29, VPS33B, VPS35, VPS37C, VPS39, VPS4B, VPS50, VPS54, VRK3, VRTN, VTI1A, VWA5B2, WAPL, WARS2, WAS, WASF2, WASL, WBP1,
WBP11, WBP1L, WBP4, WDHD1, WDR1, WDR12, WDR24, WDR25, WDR27, WDR3, WDR31, WDR37, WDR4, WDR44, WDR45, WDR47, WDR48, WDR54, WDR5B, WDR75, WDR77, WDR87, WDR93, WDSUB1, WEE1,
WHAMM, WIPI2, WNK1, WNT11, WRNIP1, WSB1, WWC2, WWP1, WWP2, XAB2, XBP1, XPA, XPC, XPNPEP3, XPO1, XPO5, XPO6, XPOT, XRCC2, XRCC3, XRCC6, XRN1, XRN2, XTBD1, YAE1,
YARS1, YARS2, YBX1, YBX3, YDJC, YEATS2, YEATS4, YIF1A, YIPF2, YIPF3, YIPF4, YIPF5, YJU2, YJU2B, YKT6, YLPM1, YME1L1, YPEL1, YRDC, YTHDC2, YTHDF1, YTHDF2, YTHDF3, YWHAG, YWHAH,
YWHAQ, YY1AP1, ZAR1L, ZBED4, ZBED8, ZBED8L, ZBTB1, ZBTB18, ZBTB20, ZBTB21, ZBTB26, ZBTB3, ZBTB35, ZBTB37, ZBTB4, ZBTB41, ZBTB43, ZBTB44, ZBTB47, ZBTB48, ZBTB49, ZBTB5, ZBTB6, ZC3H10, ZC3H11D,
ZC3H12A, ZC3H13, ZC3H15, ZC3H6, ZC3H7A, ZCCHC17, ZCCHC24, ZCCHC4, ZCCHC8, ZCCHC9, ZCRB1, ZCWPW1, ZDBF2, ZDHHC12, ZDHHC16, ZDHHC4, ZDHHC6, ZDHHC7, ZDHHC8, ZDHHC9, ZFAND1, ZFAND3, ZFAND5, ZFHX2, ZFHX4,
ZFP14, ZFP36, ZFP36L2, ZFP62, ZFP69B, ZFP91, ZFP91-CNTF, ZFPL1, ZFPM1, ZFPM2, ZFR, ZFYVE21, ZFYVE27, ZFYVE9, ZIC2, ZKSCAN1, ZKSCAN2, ZKSCAN3, ZKSCAN8, ZMIZ1, ZMPSTE24, ZMYM5, ZMYM6, ZMYND12, ZMYND8,
ZNF106, ZNF121, ZNF133, ZNF134, ZNF136, ZNF146, ZNF160, ZNF165, ZNF169, ZNF174, ZNF18, ZNF180, ZNF181, ZNF182, ZNF184, ZNF189, ZNF207, ZNF212, ZNF221, ZNF224, ZNF226, ZNF227, ZNF230, ZNF233, ZNF25,
ZNF26, ZNF260, ZNF264, ZNF266, ZNF267, ZNF277, ZNF280C, ZNF282, ZNF284, ZNF3, ZNF302, ZNF304, ZNF317, ZNF326, ZNF331, ZNF335, ZNF337, ZNF34, ZNF343, ZNF345, ZNF346, ZNF354B, ZNF362, ZNF367, ZNF383,
ZNF384, ZNF397, ZNF398, ZNF404, ZNF407, ZNF408, ZNF414, ZNF425, ZNF432, ZNF438, ZNF44, ZNF440, ZNF441, ZNF449, ZNF45, ZNF460, ZNF461, ZNF48, ZNF480, ZNF485, ZNF488, ZNF493, ZNF497, ZNF506, ZNF511-PRAP1,
ZNF513, ZNF514, ZNF525, ZNF527, ZNF528, ZNF529, ZNF530, ZNF543, ZNF547, ZNF550, ZNF552, ZNF564, ZNF566, ZNF567, ZNF568, ZNF569, ZNF57, ZNF570, ZNF572, ZNF576, ZNF580, ZNF581, ZNF585B, ZNF586, ZNF587B,
ZNF589, ZNF594, ZNF598, ZNF607, ZNF608, ZNF621, ZNF622, ZNF625, ZNF625-ZNF20, ZNF627, ZNF644, ZNF646, ZNF668, ZNF669, ZNF674, ZNF684, ZNF687, ZNF691, ZNF695, ZNF697, ZNF703, ZNF709, ZNF711, ZNF721, ZNF740,
ZNF75D, ZNF761, ZNF766, ZNF768, ZNF770, ZNF773, ZNF776, ZNF780A, ZNF783, ZNF787, ZNF789, ZNF790, ZNF791, ZNF793, ZNF8, ZNF821, ZNF823, ZNF829, ZNF830, ZNF837, ZNF839, ZNF841, ZNF850, ZNF852, ZNF865,
ZNF878, ZNF891, ZNFX1, ZNHIT2, ZNHIT6, ZNRD2, ZNRF3, ZRANB2, ZSCAN10, ZSCAN12, ZSCAN16, ZSCAN21, ZSCAN23, ZSCAN25, ZSCAN29, ZSWIM1, ZSWIM3, ZSWIM6, ZSWIM7, ZUP1, ZWILCH, ZWINT, ZXDC, ZZEF1

Transcription factor: ASXL1 (ASXL transcriptional regulator 1)
